GO term: AV node cell to bundle of His cell communication by electrical coupling
Species: Sus scrofa
Database: Gene Ontology annotations
Description: The process that mediates signaling interactions between an AV node cardiomyocyte and a bundle of His cardiac muscle cell by transfer of current between their adjacent cytoplasms via intercellular protein channels.
Identifier: GO:0086053
Synonyms: atrioventricular node cell to bundle of His cell communication by electrical coupling
Parent terms: is a cell communication by electrical coupling involved in cardiac conduction; is a AV node cell to bundle of His cell communication
Aspect: biological process
Evidence codes: IEA electronic annotation

Genes annotated directly (2):
- GJA5 (gap junction protein alpha 5): involved in, IEA
- GJC1 (gap junction protein gamma 1): involved in, IEA
